# membrane repolarization (GO:0086009)

Organism: Homo sapiens
Source: miEAA, GO Annotations indirect mature

microRNAs (313):
hsa-miR-4446-3p, hsa-miR-6851-3p, hsa-miR-6770-5p, hsa-miR-4746-3p, hsa-miR-6832-5p, hsa-miR-922, hsa-miR-133a-3p, hsa-miR-4436b-3p, hsa-miR-320a-3p, hsa-miR-510-3p, hsa-miR-939-3p, hsa-miR-92a-3p, hsa-miR-519d-3p, hsa-miR-365b-5p, hsa-miR-6858-3p, hsa-miR-376b-3p, hsa-miR-6124, hsa-miR-548at-3p, hsa-miR-5589-5p, hsa-miR-1288-3p, hsa-miR-2114-5p, hsa-miR-1286, hsa-miR-4434, hsa-miR-6085, hsa-miR-4525,
hsa-miR-759, hsa-miR-5089-5p, hsa-miR-4251, hsa-miR-658, hsa-miR-6801-5p, hsa-miR-6893-5p, hsa-miR-4516, hsa-miR-4723-5p, hsa-miR-377-5p, hsa-miR-1-3p, hsa-miR-7703, hsa-miR-593-5p, hsa-miR-3199, hsa-miR-4668-5p, hsa-miR-455-3p, hsa-miR-4509, hsa-miR-509-3-5p, hsa-miR-10a-5p, hsa-miR-99a-5p, hsa-miR-4632-5p, hsa-miR-671-5p, hsa-miR-575, hsa-miR-4492, hsa-miR-302b-3p, hsa-miR-20b-3p,
hsa-miR-4695-5p, hsa-miR-3975, hsa-miR-133b, hsa-miR-192-5p, hsa-miR-619-5p, hsa-miR-4435, hsa-miR-379-3p, hsa-miR-140-3p, hsa-miR-4426, hsa-miR-28-5p, hsa-miR-6086, hsa-miR-4421, hsa-miR-7151-3p, hsa-miR-873-5p, hsa-miR-4731-5p, hsa-miR-6753-5p, hsa-miR-183-5p, hsa-miR-520b-3p, hsa-miR-1285-3p, hsa-miR-620, hsa-miR-4498, hsa-let-7b-5p, hsa-miR-5001-5p, hsa-miR-4649-3p, hsa-miR-6826-3p,
hsa-miR-6847-5p, hsa-miR-4716-5p, hsa-miR-5695, hsa-miR-3187-5p, hsa-miR-548aa, hsa-miR-6778-3p, hsa-miR-6746-5p, hsa-miR-548t-3p, hsa-miR-1228-3p, hsa-miR-6830-5p, hsa-miR-7111-5p, hsa-miR-1247-3p, hsa-miR-1827, hsa-miR-1299, hsa-miR-4701-5p, hsa-miR-561-5p, hsa-miR-513b-3p, hsa-miR-106a-5p, hsa-miR-6823-5p, hsa-miR-302d-3p, hsa-miR-7-5p, hsa-miR-193b-3p, hsa-miR-510-5p, hsa-miR-365a-5p, hsa-miR-4418,
hsa-miR-3914, hsa-miR-196a-3p, hsa-miR-3685, hsa-miR-6879-5p, hsa-miR-484, hsa-miR-372-5p, hsa-miR-6089, hsa-miR-1205, hsa-miR-6795-3p, hsa-miR-329-3p, hsa-miR-875-3p, hsa-miR-616-5p, hsa-miR-122-5p, hsa-miR-1324, hsa-miR-5698, hsa-miR-2467-3p, hsa-miR-556-5p, hsa-miR-548ay-3p, hsa-miR-335-3p, hsa-miR-1911-3p, hsa-miR-5189-5p, hsa-miR-5787, hsa-miR-4722-5p, hsa-miR-512-3p, hsa-miR-4786-3p,
hsa-miR-18a-5p, hsa-miR-3194-5p, hsa-miR-449c-5p, hsa-miR-4316, hsa-miR-17-5p, hsa-miR-3664-3p, hsa-miR-762, hsa-miR-4676-5p, hsa-miR-323a-5p, hsa-miR-6516-3p, hsa-miR-3124-3p, hsa-miR-4257, hsa-miR-302a-3p, hsa-miR-4647, hsa-miR-4793-3p, hsa-miR-4688, hsa-miR-5703, hsa-miR-760, hsa-miR-20b-5p, hsa-miR-548s, hsa-miR-485-5p, hsa-miR-361-3p, hsa-miR-4524a-3p, hsa-miR-4802-5p, hsa-miR-376a-3p,
hsa-miR-629-3p, hsa-miR-6735-5p, hsa-miR-520e-3p, hsa-miR-371b-5p, hsa-miR-2392, hsa-miR-1197, hsa-miR-6757-3p, hsa-miR-4438, hsa-miR-371a-5p, hsa-miR-612, hsa-miR-6506-5p, hsa-miR-548v, hsa-miR-150-5p, hsa-miR-3171, hsa-miR-665, hsa-miR-4707-3p, hsa-miR-708-5p, hsa-miR-23b-3p, hsa-miR-940, hsa-miR-10b-5p, hsa-miR-302e, hsa-miR-588, hsa-miR-520c-3p, hsa-miR-186-5p, hsa-miR-27b-5p,
hsa-miR-16-5p, hsa-miR-6516-5p, hsa-miR-1304-5p, hsa-miR-340-5p, hsa-miR-6128, hsa-miR-2467-5p, hsa-miR-7107-5p, hsa-miR-4433a-3p, hsa-miR-4281, hsa-miR-5008-5p, hsa-miR-7843-5p, hsa-miR-519e-5p, hsa-miR-411-3p, hsa-miR-4714-3p, hsa-miR-4692, hsa-miR-661, hsa-miR-548au-3p, hsa-miR-6776-3p, hsa-miR-3166, hsa-miR-508-5p, hsa-miR-4724-5p, hsa-miR-6808-5p, hsa-miR-1306-5p, hsa-miR-6860, hsa-miR-4683,
hsa-miR-6720-3p, hsa-miR-6848-3p, hsa-miR-609, hsa-miR-8082, hsa-miR-1292-3p, hsa-miR-26b-3p, hsa-miR-4733-5p, hsa-miR-339-5p, hsa-miR-4665-5p, hsa-miR-6870-5p, hsa-miR-4505, hsa-miR-509-5p, hsa-miR-765, hsa-miR-6079, hsa-miR-328-3p, hsa-miR-5699-3p, hsa-miR-196a-5p, hsa-miR-362-3p, hsa-miR-7977, hsa-miR-30d-5p, hsa-miR-335-5p, hsa-miR-5586-3p, hsa-miR-520g-3p, hsa-miR-6814-5p, hsa-miR-4524b-3p,
hsa-miR-1253, hsa-miR-93-5p, hsa-miR-5690, hsa-miR-6720-5p, hsa-miR-4761-5p, hsa-miR-155-3p, hsa-miR-6499-3p, hsa-miR-6771-5p, hsa-miR-302c-3p, hsa-miR-3155b, hsa-miR-3682-5p, hsa-miR-34a-5p, hsa-miR-3605-5p, hsa-miR-384, hsa-miR-218-5p, hsa-miR-6884-5p, hsa-miR-1275, hsa-miR-4514, hsa-miR-6828-5p, hsa-miR-6875-3p, hsa-miR-6715a-3p, hsa-miR-520d-3p, hsa-miR-3187-3p, hsa-miR-6504-3p, hsa-miR-106b-5p,
hsa-miR-8052, hsa-miR-3155a, hsa-miR-3139, hsa-miR-4755-3p, hsa-miR-4662b, hsa-miR-100-5p, hsa-miR-93-3p, hsa-miR-1281, hsa-miR-3188, hsa-miR-4310, hsa-miR-520a-3p, hsa-miR-372-3p, hsa-miR-4797-5p, hsa-miR-20a-5p, hsa-miR-373-3p, hsa-miR-142-3p, hsa-miR-766-3p, hsa-miR-944, hsa-miR-1270, hsa-miR-411-5p, hsa-miR-26b-5p, hsa-miR-1234-3p, hsa-miR-6825-5p, hsa-miR-6849-3p, hsa-miR-7157-5p,
hsa-miR-637, hsa-miR-1272, hsa-miR-3160-5p, hsa-miR-6512-3p, hsa-miR-1250-5p, hsa-miR-4778-3p, hsa-miR-18b-3p, hsa-miR-7106-5p, hsa-miR-3622b-5p, hsa-miR-186-3p, hsa-miR-6807-5p, hsa-miR-520h, hsa-miR-4781-3p, hsa-miR-5197-5p, hsa-miR-5571-5p, hsa-miR-4768-3p, hsa-miR-526b-3p, hsa-miR-4534, hsa-miR-197-3p, hsa-miR-4638-5p, hsa-miR-5010-5p, hsa-miR-515-5p, hsa-miR-4480, hsa-miR-1825, hsa-miR-4302,
hsa-miR-519d-5p, hsa-miR-935, hsa-miR-3613-3p, hsa-miR-5588-3p, hsa-miR-1322, hsa-miR-6843-3p, hsa-miR-139-5p, hsa-miR-4252, hsa-miR-548as-3p, hsa-miR-26a-5p, hsa-miR-548ap-3p, hsa-miR-625-5p, hsa-miR-373-5p
